Set: BC-3
Species: Homo sapiens
Database: Harmonizome dataset COSMIC Cell Line Gene Mutation Profiles
Set type: cell line
Association: gene-cell line associations by mutation of gene in cell line
Measurement: gene mutation by data aggregation

Genes (1079):
ARHGAP39 KCNA4 FBXO43 NAMPT MGAM LAMA3 SCAF4 NEDD9 HSPB2 MB21D2 ZNF587B AXL ZCCHC10 PDE4DIP VSTM2A RRP12 ARHGAP19 SYMPK SPTB KCNN3 ZNF596 ATP5F1B ZFP30 AAK1 SUN1
AKAP9 USP19 MLEC BTNL3 DRAM1 CCDC18 SUPT20H ENDOU TUT7 CEP131 ARC ZC3HC1 TACC1 FLT3 RAPGEF1 EEF2K WDR91 ANKEF1 CDH12 PDE4B CHD5 CDC25C INTS8 ADAMTSL4 SYT16
ERC2 SNX7 ADGRD1 SIDT2 UPK2 CEP250 TM4SF18 ASPM ADCY10 LAMC1 CACNA1A SPAG17 TUB GABRA2 NOP56 TCF7L1 BACH2 GON4L HMGCL ZNRD2 HSPA12A H19 CBLN2 DROSHA SIRT1
NKX2-3 ACACA NDN ACSS1 DDI1 RXRG FBN3 TLR4 ZNF736 TYR PTPN4 PRKG2 STK11IP UBR4 HSD11B1 INSR NWD1 ZNF236 ACD PDE3B USP6 UNC79 TRPM1 ESPL1 SLC29A3
CPEB1 MLKL ZNF254 IGSF22 CARMIL2 PCDHA6 UGT1A6 ZNF540 EIF3A DOCK10 PTPRB LENG1 MRPL53 WNK4 DGKI CCNQ DMXL1 ZNF676 EYS HCFC2 NRG1 ZNF335 MAN1B1 TEX15 OR51B6
TAF1C YLPM1 XPO7 SOX6 OAT PHTF2 PRM1 HLA-DOA RRAS EVC2 CAPZA3 SLC8A1 RTN4 GTF3C4 OR10G8 CLASP1 PRDM6 SNAPC4 CCDC38 ANKHD1-EIF4EBP3 UBE3C NETO2 OR13F1 ADGRB2 NAPSA
CCDC154 IZUMO2 SHQ1 THAP1 TLR10 TMEM225 SLCO1B7 EVPLL CLASP2 IRF1 ANKHD1 AMPD2 CLXN PPP2R5C AP1G1 OR4Q3 ATP6V0A4 ZNF518A ZNF212 FEZ2 CEP192 AIM2 TAF1D ADGRV1 CFTR
MPO TJP1 AP3B2 COL4A4 DIAPH2 SEPTIN10 NIPBL ZACN RBM26 TTLL11 CTSG PTPN14 CELF6 CALML6 MYO1D MYH3 RNF103 ALOXE3 ZNF493 RC3H2 VPS45 HK1 BIRC6 DLC1 DYSF
CTU2 OR7A5 RSPH3 SLC6A16 PNLIPRP1 TATDN2 DYRK1B ZNF292 CERS4 GALNT8 SPTBN2 SPTBN1 RALA LSAMP LRRTM4 DR1 USP34 GATA4 LYVE1 LRRC17 SHARPIN TMPRSS9 TMTC4 RAD21 CHUK
RTKN ADAM20 ZNF318 TBCD SPEF2 REST DCLRE1B TTLL13 OR6C1 PRPF38B CALHM4 TMEM70 TMPRSS5 CBLN4 DPYD XKRX TNNI2 ME3 MTMR10 FZD7 HCFC1 AK8 TJAP1 TCF4 KIF19
ZNF138 ATRNL1 SGK3 FCHO2 CD300LF FAM20C CHRNA4 MTG2 LRRC59 ZNF133 ENPP3 SSBP4 FAM131C UFD1 ABCA12 EPHA1 CALR3 TRIM37 JPH3 FRAS1 UBAP2L SETDB1 ATP2B3 TOX2 SSB
CLRN3 NANOS3 ZNF99 COL11A2 ZNF646 NLRP8 JUN FZD10 MS4A14 PXMP2 VPS41 MED18 GATA3 DDC ANK3 EEPD1 RCAN2 AKAP12 CYP2A6 ZNF836 DSG1 CNTFR CHD6 RPE65 LETM2
ARHGAP20 STON1-GTF2A1L HDGFL1 FMN1 CSPG4 HYAL3 AASS LIG4 MID2 ZC3H14 NPAS2 FTCD DDB2 SLC9A8 MYSM1 KCNA2 KAT6B HLCS PROP1 VWDE PODXL2 PAXBP1 ZNF473 CBLL1 TIMELESS
SMAD1 TXNRD1 KCNJ3 PKD1L3 MROH2A TPD52L3 C2CD2 GTF3A SGMS1 OTOA H2BC6 MTHFD2 XPO5 FAM47C RAD51AP2 SOWAHC SLC66A3 IQCF5 ITPRID2 MPP7 MC1R ACTG1 TPD52L1 ZNF569 ACTR1B
DFFB HMCN1 LOC81691 POU5F1B PHC1P1 SPATA31D4 LYST CLTC APOF CALD1 CSNK1E MAST3 ATMIN TCOF1 SLURP1 GLIS3 TMPRSS12 CNOT12 IARS2 PSG5 ZFAND4 KIF13A MST1R SFI1 USP25
TDRD6 EIF4A1 TMEM139 LEMD1 CDON MCM8 IFT140 AHNAK2 SERPINB3 YJU2 CATSPER1 PDZD7 SHCBP1L NEDD4 TRRAP CDKL4 RAB5C TAF2 PODNL1 DIP2B HTT RALGDS AHNAK ZNF655 DBX2
SCN1A OGG1 PKN3 SNAP25 LIPT1 AXDND1 OBI1 ZNF462 WDR72 WDR24 VWF TGM3 MACC1 ENTHD1 GCLC NOTCH2 STK32C PRDM8 TNS3 NHSL3 PHF3 SLC4A1AP OTOG CCDC183 PUS10
ADAMTS3 CAMK2A PLB1 ABCA13 EDIL3 RABEP1 TBX21 RIMS1 TMEM39A MNT NPAS3 CCT7 OR51M1 IGSF3 SLC32A1 DLGAP4 CUL1 DGAT2L6 ITGB8 ICE2 MRE11 AFF4 NEB TTBK2 PRDM2
SLC22A15 MCF2 COLEC11 FLOT1 PIEZO1 SERPINA10 ATXN7L1 STXBP2 MUC12 SMTN PADI1 AGGF1 RIMS2 ZNF333 SPATA31D1 SRP54 CEP104 GLI3 GALNS ZNF165 WFDC5 PPP2R2A NRBF2 ADAMTS12 FKBP9
ARID1B RIPK2 LRP2 RAB14 NYNRIN CXCL17 DST SAMD9L WIF1 FANCD2 TMPRSS13 NDUFA13 PHKA2 CFH BTBD10 UTRN ZNF681 PRKD3 EPB41L4B AEN PCDHA12 FERMT2 NCKAP1L COPB1 SNAP91
COX11 MACF1 DNAJC13 ACBD4 CCDC88C OR4M1 ATP2B1 GRIN2B DYNC1H1 SLITRK3 TFCP2L1 NEIL3 CACNA1H NCOA3 MACROD2 DNAJC12 ZNF808 IFNA2 ARFGEF3 CCT8L2 CHGA SPACA3 MRC2 CAMKK2 DEFB123
ASTN1 LGALS1 LRP1 HYDIN LAPTM4B LILRA6 DCST1 RAPGEF3 DNAH14 BSN ADCYAP1R1 FKBP15 IGDCC3 SLC38A2 RAB11FIP4 ALKBH1 SYNE1 ZNF429 SLC7A8 SORCS1 NOXRED1 IFNGR1 NTRK3 P4HA1 PAK1IP1
TSLIG3B SOX7 HS3ST1 APOA5 PRRC2C WDR11 ZNF831 SEC24B LGALS9 RBMX2 HSPA4L PDP1 UBE3B ZNF587 MAP3K14 ZNF536 GLYATL2 PPP1R10 ZNF701 ARHGEF16 NOTO SCML4 CTDSPL2 MRPL46 DDX3X
SKA3 SEC16A EIF3C CABLES2 PRB3 ZEB1 DNAH11 FHL3 A2ML1 ARFGEF2 TNFRSF11A CATSPERT AFP PCSK5 RCN2 FUBP3 CTTNBP2 BARX1 ERCC2 DSPP CSN2 TTN TRIM24 RERG PPRC1
SLC4A5 CEBPZ HBS1L JADE3 ZFP36 ZNF106 CARD11 DCN CNNM3 RBMS1 CCDC40 IGSF9 ADGRA3 HNRNPCL1 NELFCD FBXL2 DNAH9 LRRIQ1 TRPM3 FMR1 POP1 STK33 CRBN SAMD9 KRT85
ST6GALNAC4 TMEM67 SP140 LRTOMT OFCC1 INHBB PGBD1 BEST3 DHX29 ZNF324 NEXMIF PSTPIP2 MCMBP HPS1 GRIA4 MAGI2 AURKAIP1 SLC25A42 ACOX3 KDM4B ART3 IRF3 MYH7B ZNF789 AGBL2
NPTX2 MTRR SPATA18 ZNF559 CCDC144CP ITIH6 MAGI3 KLF4 RABEPK SIAH3 TIAM2 FRMD3 BEST2 LRIG3 TCHH ITPR3 EXT2 KNDC1 HEYL HIVEP3 KRABD1 ZNF296 STING1 OR2A5 ITGB1
LRRC32 DSCAM OIP5 ODAD3 COLEC12 FOXP1 CLK2 PIK3R1 GFOD2 AUP1 AR ALG5 OAF MOV10L1 DGKH SEC23IP KLF10 PPM1B THYN1 PRKACA IGSF9B CCDC88A POU4F3 LRRC4B ABCC9
PTEN GOLGA3 ANKFY1 PCM1 ARHGEF26 REL AIDA CPTP TCF7 MAU2 COL19A1 ARHGEF12 CMYA5 ADCY2 RBFOX2 CNTLN RABGGTA DNAH12 MUC4 GTF3C1 KRTAP4-6 KCTD1 EFNB3 ZNF571 AZGP1
POU3F3 CASQ1 SACK1B RASSF8 NRIP1 PPOX MERTK PPFIA2 GRK4 ZNF503 PIGW HSPA8 HIP1R MPHOSPH8 APEX2 PIK3C2G LIPN NIBAN1 C5 DHRS2 ZNF774 ITSN1 AKNAD1 KRTAP10-3 SLC16A11
CS ECT2 TLE2 ROBO1 PPAT EIF4E2 TLN1 DSEL DDX10 OR7C1 NLRP4 PCDH12 BIRC3 DDX60L H2BC18 CCDC175 DMWD PYCR3 ADGRG4 TGFB2 KALRN PPP1R9A PMCH ALPK3 DOCK7
H3C11 PLEKHH1 SGSM3 PPP3CA MYO3A ARID5B TNIK SPON1 LRRC8E SERPINB6 ADGRE3 PFDN1 MAST2 NCAPD3 RB1 RFX3 IL31RA CAVIN2 ADGRG3 CACNA1C NLRC5 ZHX2 NRP2 RPN2 FHIP1B
PARP4 OR9G1 DCST2 TNPO3 GRIN2A PHRF1 ORAI2 MINPP1 ADAMTS4 ZNF17 TKTL2 RASAL1 BARHL2 ANTXR1 TMEM143 CCP110 BOD1L1 SLC9B1 MRPL21 BCHE ALS2 GABRB1 ADGRB3 TENM4 PMS2
ZNF287 CILK1 ARMC5 BRAP ANKAR RAB26 NPHP4 ADCY5 PDZD4 BYSL KCNQ3 IFT38 DMD TUT4 KAT14 ELP2 SCN10A TRPV6 DIDO1 NFATC2 CYP2R1 CFAP44 UBR3 NCOR1 CSMD3
MDC1 SCLY NR4A2 DNAH17 TRPV4 OR10C1 DOCK8 ASCC2 IL20RA ROS1 CAPNS2 NCOA2 HSP90AB1 SVEP1 WHAMM COL18A1 H3C4 OSGIN1 ZNF483 YES1 GCOM1 LRRC46 IKBKE PSME4 CARS1
ELAC1 RYR3 ZNF526 FBXO16 KMT2C GSE1 RUFY4 GCM2 CEACAM16 NADSYN1 CEP85 EPHB6 AMOT TGFBI PYROXD1 ATM ADAM28 ARPP21 EPPK1 FBXO33 CDC73 OR4C5 THRA EXOSC5 PDE4C
DOP1A OSMR ZIC2 PRPF8 WDR87 LINGO3 GRIK2 KIAA1671 LSG1 SRGAP1 CEP295 MCM3AP FRMD4B MSRA SUSD5 SEMA5A RB1CC1 RGS1 XIRP2 MSL2 TNRC6C TONSL CUX2 VCAN MINDY4
FILIP1 MEX3C VPS72 CALM2 SLC25A43 PRDM10 TEKT3 FUT2 ARHGEF10L ASB16 KRT72 ADGB PRRT4 ZNF552 STON1 SCN8A TANC1 KIAA0319 LATS1 OBSCN TRIM51 ANKS1B LRP1B ALX4 SART3
CERT1 PITPNM3 SETD2 ERC1 DCAF15 ARMCX5 ZNF207 SLC44A5 SAMD14 CHD4 CCDC14 IFIT1 KBTBD3 DMRTC2 CAV2 NLRP9 PTAR1 SGO2 ZMYM1 WNK2 SENP5 NLRC4 PKHD1 ASPRV1 PLEKHA6
MYO18A MASP1 CIPC SRRM1 BEST1 ARIH2 CADPS2 EML4 USP38 PCLO ZKSCAN4 TTLL4 AK9 HPX ZNF451 VPS13D NRBP1 CROCC USP1 AFG1L CRMP1 ZNF543 ATP10B VIPAS39 STOML1
SENP7 MTUS2 NOD2 PIWIL2 CSMD2 ADNP ORMDL1 PRX PDS5B FAM131B ACTC1 FAM135B VPS33B ZFHX4 NUP153 GOLGA6B CERS3 LRRC31 CAMK1G AKAP13 SLFN12L ADAMTSL2 RXRB ADAMTS19 MUC17
MRPL50 DPYSL3 ENPP1 MKLN1 USP40 DNAH8 ZNF239 TSC1 DEUP1 DNAH3 KIF20A PARP15 VPS13B ANGPTL3 KIF27 ATP11B GNAI1 COLQ ADGRL4 PELP1 LIN9 ARRDC3 DSG4 EEF1DP1 PLEKHG5
USH2A PAM MFSD11 MYH8 SPTA1 ZFHX3 APOB AKAP11 USP39 HDAC2 RNF26 MAP4K2 MPP1 TAGLN2 GMFG EGFR SYCP1 RAB11B LONP1 PCDH18 GUSB ERICH6 PPM1G ZXDC TAS2R46
LONRF2 SEPHS2 PCDHB16 RPL7L1
